Organism: Caenorhabditis elegans
Source: WormEnrichr library GO Biological Process AutoRIF Predicted zscore
Set type: genes predicted for the term from their co-expression with genes already linked to it

Genes (200):
B0198.3, acy-3, unc-6, F42C5.9, unc-2, K05F1.6, bam-2, exc-7, aex-3, jph-1, che-3, W06H8.6, unc-83, pat-2, cdh-3, col-76, F32B5.7, cutl-26, frm-7, unc-115, atgp-1, gldi-9, dyc-1, unc-82, egl-19,
unc-36, zfp-1, syg-2, frm-3, dlg-1, agr-1, wdr-62, unc-1, mig-39, frm-2, zag-1, kin-2, jmjd-3.1, F26F12.3, F43B10.1, fmil-1, aat-3, T23F2.2, snf-1, syd-2, ceh-6, unc-73, ttyh-1, chts-1, syg-1,
zoo-1, ddr-2, zfh-2, daf-19, T28D6.4, smp-1, sup-37, hlb-1, cfi-1, Y97E10AR.1, prmn-1, mig-6, lad-2, max-1, hlh-30, kin-29, fdgt-1, ajm-1, ttx-1, lrch-1, cdh-1, jnk-1, R03H10.2, ncam-1, mig-10,
lin-17, che-2, mrp-1, klc-2, madd-2, uig-1, jac-1, egl-30, asd-2, deb-1, par-1, clc-8, apl-1, ephx-1, C02B10.3, inx-13, ptp-3, F10G8.8, unc-53, sad-1, F54E4.3, unc-112, Y67D8C.9, K09F5.6, spc-1,
nab-1, nep-21, inx-10, C29H12.6, inx-12, rsf-1, gpb-1, unc-70, F47G4.4, ctbp-1, tmem-24, alg-1, gid-2, fmi-1, tln-1, rig-1, tag-278, nrx-1, plc-1, dip-2, pitp-1, ZK265.7, egl-44, nhr-3, unc-68,
shn-1, ltd-1, sma-9, unc-44, hda-4, pac-1, gly-6, vab-3, tmc-2, apa-2, hif-1, F14B8.5, C35E7.4, unc-43, egl-8, T13H5.1, plx-2, clc-6, T14B1.1, soc-2, unc-14, sup-12, magi-1, W03G11.4, tpa-1,
bug-1, nhr-1, sem-4, F11D5.1, ddr-1, syd-1, dnbp-1, egl-15, lin-14, dep-1, exc-5, F25F8.1, ptp-1, fln-2, tax-6, unc-16, rga-2, efn-2, Y64G10A.7, Y43F8C.3, lin-59, rpm-1, miz-1, scd-1, inx-5,
cpna-5, ZK287.1, blmp-1, hum-4, slo-1, gogo-1, eps-8, F33G12.6, F28E10.1, syd-9, acy-1, ZC190.4, vab-10, rrc-1, lntl-1, inx-1, set-19, rig-3, spv-1, cdh-9, ldb-1, dys-1, W01C8.5, C11E4.6, nlr-1

Set: embryonic organ development (GO:0048568)
